Organism: Homo sapiens
Source: Probes & Drugs

Targets (16):
- GABRQ (gamma-aminobutyric acid type A receptor subunit theta): biochemical pActivity 6.68
- GABRB1 (gamma-aminobutyric acid type A receptor subunit beta1): biochemical pActivity 6.68
- GABRG3 (gamma-aminobutyric acid type A receptor subunit gamma3): biochemical pActivity 6.68
- GABRA3 (gamma-aminobutyric acid type A receptor subunit alpha3): biochemical pActivity 6.68
- GABRD (gamma-aminobutyric acid type A receptor subunit delta): biochemical pActivity 6.68
- GABRG2 (gamma-aminobutyric acid type A receptor subunit gamma2): biochemical pActivity 6.68
- GABRA4 (gamma-aminobutyric acid type A receptor subunit alpha4): biochemical pActivity 6.68
- GABRG1 (gamma-aminobutyric acid type A receptor subunit gamma1): biochemical pActivity 6.68
- GABRA2 (gamma-aminobutyric acid type A receptor subunit alpha2): biochemical pActivity 6.68
- GABRB3 (gamma-aminobutyric acid type A receptor subunit beta3): biochemical pActivity 6.68
- GABRP (gamma-aminobutyric acid type A receptor subunit pi): biochemical pActivity 6.68
- GABRE (gamma-aminobutyric acid type A receptor subunit epsilon): biochemical pActivity 6.68
- GABRA5 (gamma-aminobutyric acid type A receptor subunit alpha5): biochemical pActivity 6.68
- GABRB2 (gamma-aminobutyric acid type A receptor subunit beta2): biochemical pActivity 6.68
- GABRA6 (gamma-aminobutyric acid type A receptor subunit alpha6): biochemical pActivity 6.68
- GABRA1 (gamma-aminobutyric acid type A receptor subunit alpha1): biochemical pActivity 6.68

Compound: PD181317
